# negative regulation of urine volume

Organism: Bos taurus
Source: Gene Ontology annotations
Aspect: biological process
Evidence codes: IDA direct assay

Any process that decreases the amount of urine excreted from the body over a unit of time.

Genes annotated directly (1):
- GH1 (growth hormone 1): involved in, IDA (happens during lactation) PMID:21862090

Identifier: GO:0035811
Synonyms: decrease in urine flow; reduction of urinary volume
Parent terms: is a regulation of urine volume
